Organism: Bos taurus
Source: Gene Ontology annotations
Aspect: biological process
Evidence codes: IEA electronic annotation; ISS sequence or structural similarity

Genes annotated directly (3):
- CXCL8 (C-X-C motif chemokine ligand 8): involved in, IEA
- IL10 (interleukin 10): involved in, IEA; ISS
- TNFAIP3 (TNF alpha induced protein 3): involved in, IEA

Further genes annotated to more specific terms (117):
TLR6 CTR9 CD36 TRIB1 NFKBIL1 CD6 DAB2IP IRF5 CXCL10 MIR431 LDOC1 PAF1 NOS3 CCR5 IL36RN IL37 CXCL9 SBNO2 VIM TIRAP MIR433 FER MMP8 XBP1 CACTIN
TRIM41 FBXO3 NQO1 TRAF6 PLSCR4 MEF2C CYP27B1 S100A8 TLR9 SCARB1 CX3CR1 NFKBIZ ADAM17 CHMP5 TICAM1 TNFRSF1A IRAK3 NOCT CXCL5 IL18 IFNAR1 NUGGC IRAK2 PF4 MIR224
INAVA TICAM2 TRIM6 IL23R PTAFR PYCARD PABPN1 SSC5D NR1H3 HMGB2 TNIP1 CASP1 SHPK IRAK4 FZD5 CCL27 OTUD5 NOS2 TNFRSF11A ZC3H12A MTDH LY96 GSK3B RAC1 IL1B
TLR10 PALM3 PPBP CPS1 NFKB1 TNIP2 TAB2 ZFP36 JAK2 NR4A1 ERBIN CD180 IRAK1 SNCA WNT5A BPI CEBPB NR1H4 TLR4 E2F1 CD14 RHOA IL1A MAPKAPK3 PLCG2
MIR342 CD200 S100A14 IL36G F1MPZ4 RELA NR1I2 F2R TLR2 ACOD1 SRR CASP7 NOD2 LBP CYRIB LOC514978 ANKRD1

GO term: response to molecule of bacterial origin
Any process that results in a change in state or activity of an organism (in terms of movement, secretion, enzyme production, gene expression, etc.) as a result of a stimulus by molecules of bacterial origin such as peptides derived from bacterial flagellin.
Identifier: GO:0002237
Synonyms: response to bacteria associated molecule; response to bacterial associated molecule; response to bacterium associated molecule
Parent terms: is a response to external biotic stimulus; part of response to bacterium
Child terms with annotated genes: detection of molecule of bacterial origin (8); response to bacterial lipoprotein (6); response to peptidoglycan (5); response to lipopolysaccharide (110); response to lipoteichoic acid (1); cellular response to molecule of bacterial origin (87)
